autosomal recessive intellectual developmental disorder 58
Mus musculus, Alliance of Genome Resources disease annotations

An autosomal recessive intellectual developmental disorder that has material basis in homozygous or compound heterozygous mutation in the ELP2 gene on chromosome 18q12.

Identifier: DOID:0081220
Synonyms: ELP2-RELATED CONDITION; ELP2-RELATED DISORDERS; INTELLECTUAL DISABILITY, AUTOSOMAL RECESSIVE 58; Mental Retardation, Autosomal Recessive 58; MRT58
Parent terms: is a autosomal recessive intellectual developmental disorder
Evidence codes: IEA electronic annotation

Associated genes (1):
- Elp2 (elongator acetyltransferase complex subunit 2): implicated via orthology, IEA based on ELP2 (Hsa)
